Abnormality of the helix
Homo sapiens, Enrichr library DisGeNET

Set type: genes associated with a disease
Resource: https://www.disgenet.org

Genes (16):
ABCA12, ALOX12B, ALOXE3, CYP4F22, GPC3, GPC4, LIPN, MAP2K2, NF1, NIPAL4, PEX1, PEX2, PEX5, SPECC1L, SULT2B1, TGM1
